Naxos disease
Homo sapiens, GenCC gene-disease validity submissions

Identifier: MONDO:0011017

Genes (1):
- JUP (junction plakoglobin): strong (autosomal recessive, Genomics England PanelApp); strong (autosomal recessive, Labcorp Genetics (formerly Invitae)) PMID:10902626 PMID:20130592; supportive (autosomal recessive, Orphanet) PMID:20301310; strong (autosomal recessive, G2P) PMID:8858175 PMID:8954745; 1 more
